POU4F3 (POU class 4 homeobox 3)
Homo sapiens, ChEA3 tissue library, adipose

Content: genes co-expressed with the factor in samples of this tissue

Co-expressed genes (300):
SNX18P27 RP11-350O14.18 AC092568.1 EFNA2 TP73 CHRM4 CHCHD2P8 AC006987.5 AMH SAMD10 RP1-85D24.1 ZNF488 AC006499.7 HMGN2P9 CYSRT1 SHISA8 TRIM49B CASKIN1 GEMIN8P4 RP13-177J6.3 HAUS1P2 FAM163B GAS2L1P1 CLCN1 JPH3
OR2W6P AC015977.5 SLC18A3 CLPTM1 HS3ST6 RP11-472G23.3 EEF1E1P1 ZSCAN1 AC006483.5 RP11-816B4.1 SREBF2 GALR2 SNRPD2P2 CDKN2A ENTPD8 GAGE12E GAL3ST3 LRRC26 GPR137 GPR62 PEBP4 FNDC10 IDH2 AP000889.1 AC005077.14
SLC22A17 NR5A1 FOXE3 POU3F1 RP11-1112G13.3 CFAP119 FAM234A SLC4A2 UBTD1 PRRT4 ADAMTS13 PRAMEF34P ATP6AP1 MEF2B SYT3 FBN3 FAM171A2 SPMIP9 PXDN RNF208 PLXNB2 RTN4RL1 PIGT C19orf81 CSH2
GARIN5A TP53INP2 AC018755.16 TUBG1 BSG VN1R46P APOE GPAA1 COL9A3 IGKV1OR1-1 VN2R19P SLC4A11 RP11-681L4.1 MID1IP1 PLTP PRSS35 INHBC SCAMP3 SLC33A2 AC006011.4 ADGRB2 GOLGA8VP FADS2 PACSIN3 CYB5R3
ARHGEF16 CATSPERQ PIANP EMC10 CTC-428G20.1 SDF4 BMP1 NPW UBALD1 GPC1 PCDHB2 H4C10P CHCHD2P6 CCDC106 PSD2 TRIM67 SREBF1 ABCB8 PCDHA12 PPIF FRZB AMIGO3 CALY PLCH1 HSPB1
MAB21L2 RGS9BP IGFBP2 RHBDL1 ENTPD2 DNAJC30 TRIM43B EEFSEC LCN12 G6PD LLGL1 AACS MPRIPP1 BBLN WFIKKN1 RP11-420O16.2 NSMF APLP1 SIGMAR1 ADGRB1 EVI5L MMP23A CTD-2587H24.4 BHLHA9 INHA
TEX46 GRIN3B HCN4 RTL8C ROGDI PTGDS ZNF579 CTSA LCNL1 GLTPD2 SUMO2P16 NKAIN4 CCND3 PCDHA2 DLX1 LRRC37A13P ZNF648 AKT1S1 UNC93A MMP23B SLC29A4P2 KCNK12 CHPF PIGQ RP11-321C24.4
CTD-2302E22.1 TMEM198 PEBP1P1 MADCAM1 ASIC3 LINC03040 ZDHHC12 RBMY1HP NXPH4 AC234582.1 FANCD2P2 SIX1 FAM222A PSKH1 AGPAT1 XXBAC-BPG248L24.12 PROSER2 PLEKHH1 GS1-393G12.13 TP53I11 B4GAT1 POLR2L H2AC10P LRRC20 AP000344.4
ARHGAP23 ANKRD24 NKAIN1P1 RBM46 SYNGR4 FBXO36P1 DDA1 MLST8 SEPTIN5 DHCR24 MROH6 ARMC12 KB-1517D11.2 GLIS2 PADI1 MSX2 LDLRAP1 KATNBL1P3 ABHD16B PCSK4 GLIS1 ERG28 UBA52P6 CNTN5 LGALS3BP
RP11-40F6.1 NID2 HOXD11 PCDHGB6 PRR18 DKKL1 RARRES2P1 RNASEK PIK3R2 TNFRSF1A SF3A2 SIX2 ACO2 RP11-589F4.2 ICAM5 MLF2 LRPAP1 CCDC190 WFIKKN2 IL22RA2 RP11-756G12.1 ZNHIT2 C17orf100 NLRP2 MDH2
TMUB1 MTSS2 FDFT1 FMC1-LUC7L2 ZNF628 ENTREP3 MYPOP TM7SF2 ITM2C COL9A2 COL4A5 TSPO NPM1P17 MOSPD3 RP13-383K5.4 LHX8 PLA2G12AP1 RTL8B RP11-478C6.5 SLC2A5 SSR4P1 KHDC1L CCER2 PRR22 DLX2
ANKRD13B NDST4 MST1P2 CADM4 TMEM161A PRRT1 TMEM175 TTYH3 CRAT ABHD8 DYRK1B SPATA45 APEX2 FTLP12 OPRL1 SAC3D1 TGFB2 G6PC3 OBSL1 AC114783.1 TMEM129 DYNC2I2 TAF6 PAQR6 FOXD2
